# hypertriglyceridemia

Organism: Homo sapiens
Source: Harmonizome dataset GAD Gene-Disease Associations
Set type: disease
Association: gene-disease associations curated from genetic association studies
Measurement: genetic association by data aggregation from genome-wide association and other genetic association studies

A condition of elevated levels of TRIGLYCERIDES in the blood. (Experimental Factor Ontology, EFO_0004211)

Genes (25):
MLXIPL, TBL2, ANGPTL3, APOA2, APOL1, RP1, CETP, GCKR, APOA4, LIPG, FABP2, ADRB2, CYP7A1, APOC3, APOB, BAZ1B, APOE, LPL, ENPP1, APOA5, TRIB1, ACAT1, APOA1, GALNT2, ZPR1
